basal cylinder
Drosophila melanogaster, FlyBase phenotype annotations (phenotypic class, or the anatomical structure affected)

The adult antennal segments basal to the arista. It includes antennal segments 4 and 5.

Identifier: FBbt:00004518
Synonyms: antennal segment 4+5 of Ferris; basal capsule
Parent terms: is a segment of antenna
Child terms with annotated genes: fourth segment of antenna (2); fifth segment of antenna (1)

Genes whose perturbation gives this phenotype (7):
- Poxn (Pox neuro): Poxn<70> PMID:11277402
- Delta (delta): Delta<FE32> PMID:11429287
- bab1 (bric a brac 1): bab1<PR10> PMID:7910551; bab1<PR24> PMID:7910551
- danr (distal antenna-related): danr<ex35> (somatic clone) PMID:12571108
- Dipr (Distal into proximal): Dipr<1> PMID:6801435
- klu (klumpfuss): klu<212lR51C> PMID:9272953
- tgo (tango): tgo<5> (somatic clone) PMID:10433921; tgo<1> (somatic clone) PMID:10433921

Further genes annotated to more specific terms (3):
rn, pb, Asx
